MGI Mammalian Phenotype Level 4 2024
Organism: Mus musculus
Source: Enrichr
Each entry lists genes associated with a phenotype.

Abnormal Axon Pruning MP:0008960: Efnb3, Ngfr, Bdnf, Chn2, Plxna3, Ephb1, Ephb3, Ephb2
Abnormal Barrel Cortex Morphology MP:0003989: Aspm, Ntrk2, Dlg3, Bdnf, Epha4, Slc6a4
Abnormal Basal Lamina Morphology MP:0004273: Lama2, Gas2, Crim1, Lamc2, Reck, Pomgnt2
Abnormal Basal Metabolism MP:0008961: Per2, Gdf15, Per1, Igfbp3, Cd36, Clock
Abnormal Base-Excision Repair MP:0009796: Polb, Smug1, Atmin, Gadd45a, E2f1, Xpa, Poll, Ung
Abnormal Bitter Taste Sensitivity MP:0004210: Calhm3, Gnat3, TAS2R10, Slc6a1, Plcb2, Pou2f3, Trpm5
Abnormal Blastocoele Morphology MP:0004963: Itgb1, Cdx2, Pikfyve, Nup214, Mcm10, Rpl38
Abnormal Blastocyst Formation MP:0012128: Ruvbl1, Exosc10, Srcap, Rbbp4, Uba3, Nlrp2, Mmachc
Abnormal Blood Gas Level MP:0002329: Col1a1, Edn1, Ednrb, Lhx4, Sod2, Tnfrsf1b
Abnormal Blood Vessel Elastic Tissue Morphology MP:0006083: Ctsa, Lox, Eln, Timp3, Slc2a10, Fbln5
Abnormal Blood-Brain Barrier Function MP:0005167: Abcc4, Il1b, Nos3, Ptafr, Nos1, Gfap, Aqp4, Nr3c1
Abnormal Body Composition MP:0005451: Creb3, Ptpn1, Scube3, Notch2, Mstn, Samd4
Abnormal Body Temperature MP:0005535: Mecp2, THUMPD3-AS1, Kit, Htr2c, Pla2g3, Lepr, Ripk1
Abnormal Bone Collagen Fibril Morphology MP:0011642: Col1a1, Fkbp10, Prdm5, Mecom, Bgn, P3h4, Ano5, P3h1
Abnormal Bone Marrow Development MP:0000168: Khdrbs1, Mzf1, Casp3, Dmp1, Pparg, Il6st, Nlk
Abnormal Bone Mineral Density MP:0010119: Ccr2, Ghrhr, Kl, Il6, Cnr1, Dll1
Abnormal Brain Size MP:0000771: Kdm4b, Fbxw8, Kcna1, Hfe, Hmga2, Dyrk1a, Efna5, Plcb1
Abnormal Brain Ventricular System Morphology MP:0002200: Vangl2, Foxc1, Arl6, Erbb3, Napa, Rnd3, Dync1h1, Kif27
Abnormal Branching Involved In Ureteric Bud Morphogenesis MP:0010981: Ret, Mmp17, Gpc3, Trps1, Tcf21, Plxnb1, Spry1
Abnormal Bronchiole Epithelium Morphology MP:0010897: Abca3, Adam17, Ifi27, Lox, Itga3, Pura, Egfr, Hoxa5
Abnormal Bronchus Epithelium Morphology MP:0010943: Adamtsl2, Hgsnat, Sftpc, Nkx2-9, Nkx2-1, Ank3, Pam, Hoxa5
Abnormal Calcaneum Morphology MP:0009728: Hottip, Hoxa11, Ids, Fmn1, Tent5a, Sox11, Bmpr1b
Abnormal Canal Of Schlemm Morphology MP:0005204: Bmp4, Foxc2, Adam17, Foxc1, Foxe3, Foxf2, Cyp1b1, Lgr4
Abnormal Carbohydrate Metabolism MP:0013243: Gorasp1, Immt, Plin5, Acsl6, Ptpn11, Fmo5, Wdr24
Abnormal Cellular Cholesterol Metabolism MP:0003191: P2ry13, Apoa1, Nr1h3, Cav1, Nr1h2, Npc1, Scarb1
Abnormal Central Pattern Generator Function MP:0003880: Efnb3, Slc12a5, Dmrt3, Ndn, Chn1, Dscam, Epha4
Abnormal Cerebellar Hemisphere Morphology MP:0009959: Ahi1, Fkrp, Zic3, Clp1, Chd7, Pomgnt1
Abnormal Cerebellum Anterior Vermis Morphology MP:0000867: Fgf17, Foxb1, Ebf2, Msx2, Npc1, Wnt1
Abnormal Cerebellum Deep Nucleus Morphology MP:0009979: Tor1a, Manba, Naglu, Pikfyve, Trim2, Atg4b, Rora, Slc9a1
Abnormal Cerebellum Fissure Morphology MP:0009267: Cadps2, Edaradd, Lrp2, Chd7, Mid1, Pds5a
Abnormal Cerebellum Lobule Morphology MP:0009964: Grid2, Sema4c, Ndufs4, Cit, Mid1, Adgrg1
Abnormal Cerebrospinal Fluid Flow MP:0013907: Ccdc39, Katnip, Cetn2, Rsph9, Ulk4, Drc2, Pdcd6ip
Abnormal Cervical Lymph Node Morphology MP:0002351: Prkch, C9orf72, Ptger1, Tbxa2r, Ctnnb1, Tnfsf11
Abnormal Chemical Nociception MP:0002735: THUMPD3-AS1, Ntrk1, P2rx3, Phf24, Bhlhe22, Tacr1, Oprl1
Abnormal Chemically-Elicited Antinociception MP:0001980: Oprd1, Penk, Calca, Oprk1, Oprm1, Gnaz
Abnormal Cholesterol Level MP:0003947: Sult2b1, Slc51a, Npc1, Sik3, Dhcr7, Scarb1
Abnormal Choriocapillaris Morphology MP:0006238: Ccr2, Efemp1, CCL13, Cd36, Ppargc1a, Cd46, Ldlr, Ptgs2
Abnormal Choroid Pigmentation MP:0005100: Ednrb, Slc38a8, Hps4, Mitf, Vps33a, Lyst
Abnormal Ciliary Process Morphology MP:0014164: Col2a1, Foxc1, Cpap, Foxf2, Mitf, Adamts10
Abnormal Circadian Regulation Of Heart Rate MP:0011021: Tph2, Idua, Npy2r, Bmal1, Clock, Ptgs1
